Organism: Homo sapiens
Source: Harmonizome
Chemical-gene interactions curated from literature

BCL2, MDM2, TP53 (Flucytosine; An organofluorine compound that has formula C4H4FN3O. (Chemical Entities of Biological Interest Ontology, CHEBI_5100))
SLC22A2, SLC6A3 (Benztropine)
ADRA1A (silodosin)
HTR1A, PRL (Chlorprothixene)
KCNE1, KCNQ1, TRPV1 (Mepivacaine; A piperidinecarboxamide in which N-methylpipecolic acid and 2,6-dimethylaniline have combined to form the amide bond. It is used as a local amide-type anaesthetic. (Chemical Entities of Biological Interest Ontology, CHEBI_6759))
GPT (chlorhexidine gluconate; A D-gluconate adduct that has formula C34H54Cl2N10O14. (Chemical Entities of Biological Interest Ontology, CHEBI_28312))
ABCC4, CYP2C9, SLCO1B1, SLCO1B3, SLCO2B1 (nateglinide)
ALPL, ESR1 (6-(1,1-dimethylallyl)naringenin)
ALAD (dicholesteroyl diselenide)
CHRM2, CHRM3, CYP2D6, SLC22A2 (tolterodine; A tertiary amine that has formula C22H31NO. (Chemical Entities of Biological Interest Ontology, CHEBI_9622))
CCKBR, CXCL8, NFKB1, RELA, SELE (gastrin 17; One of the primary forms of gastrin that is a 17-membered peptide consisting of Glp, Gly, Pro, Trp, Leu, Glu, Glu, Glu, Glu, Glu, Ala, Tyr, Gly, Trp, Met, Asp and Phe-NH2 residues joined in sequence. (Chemical Entities of Biological Interest Ontology, CHEBI_75441))
IL6, MAPK1, MAPK3, RELA, TNF (2-chloro-4'-methoxychalcone)
LAMC2, PNPLA6 (4-toluenesulfonyl fluoride)
ALB (danggui buxue decoction)
RFK, SLC52A3 (Flavin Mononucleotide)
CDKN1A (Isopropyl Thiogalactoside; An S-glycosyl compound consisting of beta-D-1-thiogalactose having an isopropyl group attached to the anomeric sulfur. (Chemical Entities of Biological Interest Ontology, CHEBI_61448))
NR3C1, NR3C2 (Flumethasone)
ESR1, ESR2 (2-(3-chloro-4-hydroxyphenyl)-2-(4-hydroxyphenyl)propane)
NR1I2, NR1I3 (1,1-bis(4-hydroxyphenyl)cyclohexane)
PARP1, PLA2G4C (SRM 1597)
AR, ESR1, ESR2, HSD11B2, NR3C1 (dicyclohexyl phthalate; A 2-hydroxyisophthalic acid that has formula C20H26O4. (Chemical Entities of Biological Interest Ontology, CHEBI_34693))
FOSB (CY 208-243)
APP (quercetin 3'-O-glucoside)
MAPK1, MAPK3, TNF (Bacterial Toxins)
ABCB11, CYP2C9 (Glipizide)
DNMT1 (lac dye)
NR1I2 (ethotoin)
PPARA, PPARG (monomethyl phthalate)
TNF (8-methoxymethyl-3-isobutyl-1-methylxanthine)
IL6, NOS2, PTGS1, PTGS2 (lornoxicam)

Collection: CTD Gene-Chemical Interactions
